TEF (TEF transcription factor, PAR bZIP family member)
Homo sapiens, TransmiR v3, ChIP-seq

Level 1: binding at a predicted promoter (10):
- hsa-mir-12136
- hsa-mir-1243
- hsa-mir-153-1
- hsa-mir-340
- hsa-mir-4793
- hsa-mir-486-1
- hsa-mir-6724-3
- hsa-mir-7-3
- hsa-mir-7161
- hsa-mir-8082

Level 2: binding at a promoter supported by high-throughput data (5):
- hsa-mir-1227
- hsa-mir-1253
- hsa-mir-2909
- hsa-mir-4485
- hsa-mir-6789
